Organism: Gallus gallus
Source: miRDB v6.0
Method: targets predicted by MirTarget, scored from 50 to 100; a score above 80 is most likely real

Predicted targets, score 80 to 90 (222):
DUSP27, SLCO5A1, APBB2, GOLGA5, WRN, NFXL1, BMT2, TBC1D8, FXR1, CHN2, GART, ENTREP1, RNF186, KBTBD11, MOV10L1, RAD50, ADAMTS1, KIAA1328, PPP2R3A, KCNG3, TROVE2, GCNT7, ERP44, RECK, GPR149,
MTMR10, KCTD12, NTS, BIN1, CIMIP1, GALNT7, UHRF1BP1L, TLCD4, UPF3A, MBTPS2, FRRS1, CDX4, COMMD6, SHC3, FDX1, GAN, ZBTB20, C1GALT1, UBE2E3, GDNF, DCX, ARHGDIB, EFCAB11, SLC35D2, NKRF,
LOC420368, COLEC12, PAXIP1, TRAF6, MAGI3, MRPS33, SPTY2D1, MFAP3L, AQP9, SETD7, CHRM3, SMYD3, EGFR, LOC693265, NEPRO, PSMC3IP, ZFHX3, TGFBR1, WDR11, FAM162B, LRRC49, TNFRSF19, SLC6A2, EVI5, ZCCHC24,
SLC38A2, SEMA3E, PHACTR2, NPAS3, MBOAT2, TSNARE1, TAB3, AOX1, BEND4, SLC4A4, SCG3, TATDN3, CDKN1B, FREM1, DCDC2, MYH11, PTPN3, CDK14, ZFYVE28A, IPCEF1, BCR, BRD3, MYCT1, LOC101748913, CCDC169,
GLOD5, ZC3H7A, LRR1, PDE6C, STRADB, RAD51B, ATRNL1, KCNF1, LRRC59, PLCE1, ENPEP, MGLL, TPPP, SMG1, CLCN1, HECW2, GPC5, PIK3CG, ZNF518B, SLC39A10, SNRK, RFX7, USP38, PDS5A, NTRK3,
DYNLRB1, MIDEAS, PDCD6IP, ABCG2, PPARA, ZNF385D, ARID4A, PTPN21, RANBP3L, EOGT, TSHZ2, MLLT3, RRN3, ABHD18, CTC1, ZDHHC2, TPBG, KLF12, NCOA5, TXK, FNBP1L, ZBTB18, MSRB1, EPHA1, P2RX5,
JAM2, STK39, SCCPDH, NOL4, DPH6, GDAP1, GUCY1A2, SYT4, STOM, WWTR1, THAP12, ACOX3, CALHM2, SGCG, FBXL21, SLC25A43, BTF3L4, TPK1, INF2, GAREM1, CDR2, ECM2, HSPB3, PARD3, CCNG1,
YTHDF3, DYRK2, SRP68, LOC107056693, NIPAL1, PPP1R42, SIX5, FAT1, HEMGN, CCN3, MYPN, KCNB2, ANP32A, KCNJ6, ARPC5L, CEP128, WDR33, ELP4, KRT24, LMCD1, SPIA4, APPL1, KCNQ5, CCSER2, WFS1,
ATAD2B, NEXMIF, TUBB2A, AKAP7, VSTM2A, RIMS1, SLC44A5, ATPSCKMT, RORA, DPP4, PTAR1, SCAF8, HOOK3, THAP1, PTGR2, NAF1, BLOC1S6, MCOLN2, RAD54B, GRM5, SHISA6, SQLE

Predicted targets, score 90 to 100 (126):
ABHD10 ADAMTS5 AIM1 ANAPC10 AUH BCL11A BMP6 BRD9 BTG4 C21orf91 CCDC117 CCDC186 CCDC6 CDC73 CEBPZ CLASP2 CLCN4 CLOCK COL12A1 CPXM2 CYBRD1 DENND3 DIAPH2 DNAJA4 DPF3
DUSP16 EIF1AX EOLA1 EPG5 ERAP1 ERCC6L2 ETNPPL FER FLRT2 FUT9 FYCO1 GBE1 GDF10 GLI2 GNA14 GNPDA2 GPD1L GPR6 GSPT2 HENMT1 HERC1 HESX1 HHIP HLCS HRH1
HS3ST1 HVCN1 INSYN2A KCNJ15 KCTD5 KDM7A KDM8 KLHL11 KLHL15 KMT5B LIFR Lnx2b LYST MACIR MAGI2 MAGT1 MAPK4 MEOX2 MTARC1 NAV2 NFATC3 NR2C2 NSUN3 NUP153 PARP9
PAWR PCGF3 PDK4 PHC3 PHF14 PHF5A PLAU POU2F1 PRDM11 PRELID3B PRTFDC1 PTP4A1 QKI RAB21 RABL3 RALA RBM6 RGS1 ROCK2 ROR1 RPS6 RSPH14 RUNX1T1 SCAF11 SEL1L
SELENOT SGMS2 SGTB SH3GLB1 SHROOM2 SLC17A5 SLTM SMARCE1 SNAP91 SSR1 STIM2 STRN SULT SVIL SYNPO2 TBC1D23 TEAD4 TOB1 TRHDE TTBK2 UBE2K UNC5D WDSUB1 XKR6 ZDHHC21
ZNF750

Transcript models since retired from RefSeq, score 80 or more (305):
XM_001233410, XM_003643054, XM_004935074, XM_004935124, XM_004935990, XM_004936054, XM_004936092, XM_004936093, XM_004936094, XM_004936095, XM_004936096, XM_004936099, XM_004936106, XM_004936599, XM_004936967, XM_004937722, XM_004937723, XM_004937725, XM_004937731, XM_004938345, XM_004939894, XM_004940221, XM_004940439, XM_004940442, XM_004941321,
XM_004941414, XM_004941419, XM_004942018, XM_004942106, XM_004942108, XM_004945280, XM_004945282, XM_004948523, XM_004949280, XM_004949281, XM_004949282, XM_004949283, XM_004949285, XM_004949286, XM_015274672, XM_015275131, XM_015275300, XM_015275714, XM_015275740, XM_015275741, XM_015275742, XM_015275744, XM_015275746, XM_015275747, XM_015276139,
XM_015276140, XM_015276141, XM_015276143, XM_015276144, XM_015276145, XM_015276148, XM_015276149, XM_015276196, XM_015276197, XM_015276198, XM_015276199, XM_015276200, XM_015276201, XM_015276405, XM_015276406, XM_015276407, XM_015276408, XM_015276409, XM_015277531, XM_015277532, XM_015277954, XM_015277955, XM_015277959, XM_015277961, XM_015277962,
XM_015278008, XM_015278173, XM_015278174, XM_015278175, XM_015278176, XM_015278177, XM_015278178, XM_015278179, XM_015278489, XM_015278650, XM_015278701, XM_015278894, XM_015278903, XM_015278910, XM_015278928, XM_015278929, XM_015278930, XM_015278931, XM_015278932, XM_015278933, XM_015279206, XM_015279789, XM_015279794, XM_015279796, XM_015280086,
XM_015280094, XM_015280105, XM_015280152, XM_015280154, XM_015280157, XM_015280165, XM_015280166, XM_015280167, XM_015280168, XM_015280169, XM_015280175, XM_015280177, XM_015280178, XM_015280179, XM_015280180, XM_015280182, XM_015280389, XM_015280443, XM_015280444, XM_015280445, XM_015280446, XM_015280448, XM_015280450, XM_015280483, XM_015280485,
XM_015281255, XM_015281295, XM_015281308, XM_015281327, XM_015281331, XM_015281385, XM_015281390, XM_015281398, XM_015281499, XM_015281965, XM_015281985, XM_015282247, XM_015282619, XM_015282770, XM_015282771, XM_015282776, XM_015282980, XM_015283234, XM_015283577, XM_015283693, XM_015283741, XM_015283742, XM_015283950, XM_015283951, XM_015283984,
XM_015284542, XM_015284639, XM_015284640, XM_015284641, XM_015284642, XM_015284643, XM_015284644, XM_015284645, XM_015284647, XM_015284649, XM_015284650, XM_015284651, XM_015284652, XM_015284653, XM_015284654, XM_015284655, XM_015284656, XM_015284658, XM_015284659, XM_015284660, XM_015284661, XM_015284730, XM_015284765, XM_015284766, XM_015284767,
XM_015284768, XM_015284769, XM_015284770, XM_015284771, XM_015284773, XM_015284774, XM_015284776, XM_015284777, XM_015284779, XM_015284780, XM_015284781, XM_015284782, XM_015284784, XM_015284787, XM_015284813, XM_015284814, XM_015285386, XM_015285396, XM_015285456, XM_015285457, XM_015285458, XM_015285459, XM_015285491, XM_015285492, XM_015285552,
XM_015285561, XM_015285562, XM_015285563, XM_015285564, XM_015285719, XM_015286017, XM_015286653, XM_015286656, XM_015286659, XM_015286660, XM_015286790, XM_015286791, XM_015286792, XM_015286808, XM_015286809, XM_015286823, XM_015287191, XM_015287192, XM_015287193, XM_015287475, XM_015287663, XM_015287966, XM_015287969, XM_015287974, XM_015288026,
XM_015288398, XM_015288452, XM_015288454, XM_015288705, XM_015288794, XM_015288799, XM_015288805, XM_015288813, XM_015288829, XM_015288956, XM_015288984, XM_015289489, XM_015289608, XM_015289803, XM_015289804, XM_015289805, XM_015289809, XM_015289811, XM_015289812, XM_015289813, XM_015289814, XM_015289818, XM_015289832, XM_015289941, XM_015289942,
XM_015289953, XM_015290317, XM_015290629, XM_015290752, XM_015290874, XM_015290885, XM_015291052, XM_015291213, XM_015291646, XM_015291648, XM_015291907, XM_015291913, XM_015291974, XM_015292012, XM_015292547, XM_015292963, XM_015292964, XM_015293130, XM_015293232, XM_015294037, XM_015294074, XM_015294143, XM_015294277, XM_015295887, XM_015295906,
XM_015296083, XM_015296239, XM_015297107, XM_015298002, XM_015298411, XM_015299217, XM_015299230, XM_015299235, XM_015299362, XM_015299391, XM_015299392, XM_015299394, XM_015299442, XM_015299443, XM_015300112, XM_015300595, XM_015301374, XM_015301571, XM_015302242, XM_015302343, XM_414573, XM_415450, XM_418070, XM_418290, XM_418719,
XM_419507, XM_420577, XM_420680, XM_421638, XM_429808

microRNA: gga-miR-6693-3p
